Organism: Homo sapiens
Source: Human Phenotype Ontology gene annotations

Genes with this phenotype in their diseases (2):
- DACT1 (dishevelled binding antagonist of beta catenin 1): Townes-Brocks syndrome (ORPHA:857, occasional)
- SALL1 (spalt like transcription factor 1): Townes-Brocks syndrome 1 (OMIM:107480); Townes-Brocks syndrome (ORPHA:857, occasional)

Further genes annotated to more specific terms (3):
EOGT, HOXD13, LMNA

Phenotype: Aplasia/Hypoplasia of the 3rd toe
Identifier: HP:0010331
Synonyms: Absent/hypoplastic third toe; Absent/small 3rd toe; Absent/underdeveloped 3rd toe
Parent terms: is a Abnormal third toe morphology; is a Absent toe
Child terms with annotated genes: Aplasia of the phalanges of the 3rd toe (3); Aplasia/Hypoplasia of the middle phalanx of the 3rd toe (2)
